dsRNA transport (GO:0033227)
Drosophila melanogaster, FlyEnrichr library GO Biological Process GeneRIF

Set type: genes linked to the term through PubMed papers that mention both

Genes (10):
Ae2, alpha-Spec, Gbp1, hh, mira, r2d2, Rim2, stau, Trl, wls
